Set: MP:0005150 cachexia
Species: Mus musculus
Database: Enrichr library MGI Mammalian Phenotype 2017
Set type: genes associated with a phenotype

Genes (97):
Bhlha15 Mefv Elf3 Foxj1 Glb1 Htr3a Ctsf Atxn1 Hnf1a Twist2 Lmod3 Aire Fshr Skil Kif26a Foxn1 Lama2 Pthlh Ryk Ndfip1 Galc Bace1 Tnip1 Bub1b Lhx3
Inpp5d Mecp2 Il2 Dnajc11 Nr1h4 Col10a1 Med30 Cftr Ptprs Cd74 Cntn1 Plau Foxp3 Mmp14 Ppargc1a Abcb1b Slc19a3 Ednrb CTSV Hells Alpl Trp73 Twsg1 Pkp3 Mtm1
Bcl2 Wwox Ercc2 Nfe2l2 Ctsd Traf2 Hydin Pax7 Mbd5 Scgb1a1 Asah1 Fto Nkx2-3 Inha Dsg3 Atp2a2 Gpr132 Hmgb1 Egfr Inhba Atr Il2ra Cavin3 Abl1 Rab8a
Atp7a Plg Ncoa3 Rag2 Relb Dab1 Rb1 Notch3 Zdhhc13 Slc40a1 Il10 Cacnb4 Dst Hmox1 Cux1 Cycs Hgs THUMPD3-AS1 Ostm1 Mapt Zmpste24 Atp8a2
